Organism: Homo sapiens
Source: Enrichr library PFOCR Pathways 2023
Set type: genes read from a pathway figure of a published paper
Resource: https://pfocr.wikipathways.org/

Genes (23):
IFT74, BBS1, BBS4, IFT20, IFT88, IFT80, IFT81, TPR, IFT140, IFT43, IFT57, IFT172, BBS5, IFT46, IFT122, BBS9, IFT52, TULP3, ARL6, IFT22, BBS2, IFT27, BBS7

Gene set: PMC4016715 F2
Study: PMC4016715
